# P12.p

Organism: Caenorhabditis elegans
Source: WormBase anatomy annotations

descendent cell of P12, posterior

Genes expressed here (16):
- ceh-20 (Homeobox protein ceh-20): WBPaper00025016
- cki-1 (Cyclin-dependent kinase inhibitor 1): WBPaper00029059
- ddb-1 (DNA damage-binding protein 1): WBPaper00028868
- ect-2 (Protein ECT2): WBPaper00026774
- egl-5 (Homeobox protein egl-5): WBPaper00003426
- eps-8 (SAM domain-containing protein;SH3 domain-containing protein): WBPaper00027626
- lin-12 (lin-12/Notch intracellular domain): WBPaper00041920
- lin-14 (Protein lin-14): WBPaper00001137; WBPaper00001468
- mab-5 (Homeobox protein mab-5): WBPaper00001798
- mig-5 (Segment polarity protein dishevelled homolog mig-5): WBPaper00028396
- mom-2 (Protein mom-2): WBPaper00045644
- nhr-25 (Nuclear hormone receptor family member nhr-25): WBPaper00024419
- ref-2 (Zinc finger transcription factor ref-2): WBPaper00005355
- sel-2 (Putative neurobeachin homolog): uncertain, WBPaper00005281
- sur-2 (Mediator of RNA polymerase II transcription subunit 23): WBPaper00002286
- sur-5 (Acetoacetyl-CoA synthetase): uncertain, WBPaper00003142

Identifier: WBbt:0006900
Parent terms: is a post-embryonic cell
